# chemical compound accumulation: decreased (cobalt cation)

Organism: Saccharomyces cerevisiae S288C
Source: Saccharomyces Genome Database phenotype annotations

Genes whose perturbation gives this phenotype (63):
- ARP5 (actin-related protein ARP5): null, systematic mutation set PMID:23151179
- BRP1 (Brp1p): null, systematic mutation set PMID:23151179
- CAX4 (dolichyldiphosphatase): null, systematic mutation set PMID:23151179
- CDC40 (Cdc40p): null, systematic mutation set PMID:23151179
- CDC50 (aminophospholipid translocase regulatory protein CDC50): null, systematic mutation set PMID:23151179
- CHC1 (clathrin heavy chain): null, systematic mutation set PMID:23151179
- CIN8 (kinesin motor protein CIN8): null, systematic mutation set PMID:23151179
- CLC1 (clathrin light chain CLC1): null, systematic mutation set PMID:23151179
- COA1 (Coa1p): null, systematic mutation set PMID:23151179
- CSG2 (mannosylinositol phosphorylceramide synthase regulatory subunit): null, systematic mutation set PMID:23151179
- ELO3 (fatty acid elongase ELO3): null, systematic mutation set PMID:23151179
- GET1 (GET complex subunit GET1): null, systematic mutation set PMID:23151179
- GIM5 (Gim5p): null, systematic mutation set PMID:23151179
- GON7 (chromatin DNA-binding EKC/KEOPS complex subunit GON7): null, systematic mutation set PMID:23151179
- MAC1 (Mac1p): null, systematic mutation set PMID:23151179
- MNN10 (alpha-1,6-mannosyltransferase): null, systematic mutation set PMID:23151179
- MRPL8 (mitochondrial 54S ribosomal protein bL17m MRPL8): null, systematic mutation set PMID:23151179
- OPI9 (Dubious open reading frame; unlikely to encode a functional protein, based on available experimental and comparative sequence data; partially overlaps the verified ORF VRP1/YLR337C): null, systematic mutation set PMID:23151179
- PAC10 (tubulin-binding prefolding complex subunit PAC10): null, systematic mutation set PMID:23151179
- PKR1 (Pkr1p): null, systematic mutation set PMID:23151179
- PRO2 (glutamate-5-semialdehyde dehydrogenase): null, systematic mutation set PMID:23151179
- RCY1 (Rcy1p): null, systematic mutation set PMID:23151179
- ROX3 (Rox3p): null, systematic mutation set PMID:23151179
- RPL13B (60S ribosomal protein eL13 RPL13B): null, systematic mutation set PMID:23151179
- RPL19B (60S ribosomal protein eL19 RPL19B): null, systematic mutation set PMID:23151179
- RPL21A (60S ribosomal protein eL21 RPL21A): null, systematic mutation set PMID:23151179
- RPL37A (60S ribosomal protein eL37 RPL37A): null, systematic mutation set PMID:23151179
- RPL7A (60S ribosomal protein uL30 RPL7A): null, systematic mutation set PMID:23151179
- SAC3 (Sac3p): null, systematic mutation set PMID:23151179
- SRB5 (Srb5p): null, systematic mutation set PMID:23151179
- SSE1 (adenyl-nucleotide exchange factor SSE1): null, systematic mutation set PMID:23151179
- TEF4 (translation elongation factor EF1B gamma): null, systematic mutation set PMID:23151179
- THP1 (Thp1p): null, systematic mutation set PMID:23151179
- TOP1 (DNA topoisomerase 1): null, systematic mutation set PMID:23151179
- TPD3 (protein phosphatase 2A structural subunit TPD3): null, systematic mutation set PMID:23151179
- TPS1 (alpha,alpha-trehalose-phosphate synthase (UDP-forming) TPS1): null, systematic mutation set PMID:23151179
- VMA1 (H(+)-transporting V1 sector ATPase subunit A): null, systematic mutation set PMID:23151179
- VMA13 (H(+)-transporting V1 sector ATPase subunit H): null, systematic mutation set PMID:23151179
- VMA16 (H(+)-transporting V0 sector ATPase subunit c''): null, systematic mutation set PMID:23151179
- VMA2 (H(+)-transporting V1 sector ATPase subunit B): null, systematic mutation set PMID:23151179
- VMA21 (Vma21p): null, systematic mutation set PMID:23151179
- VMA22 (Vma22p): null, systematic mutation set PMID:23151179
- VMA3 (H(+)-transporting V0 sector ATPase subunit c): null, systematic mutation set PMID:23151179
- VMA6 (H(+)-transporting V0 sector ATPase subunit d): null, systematic mutation set PMID:23151179
- VMA7 (H(+)-transporting V1 sector ATPase subunit F): null, systematic mutation set PMID:23151179
- VPH2 (Vph2p): null, systematic mutation set PMID:23151179
- VPS16 (tethering complex subunit VPS16): null, systematic mutation set PMID:23151179
- VPS34 (phosphatidylinositol 3-kinase VPS34): null, systematic mutation set PMID:23151179
- VPS35 (retromer subunit VPS35): null, systematic mutation set PMID:23151179
- VPS52 (Vps52p): null, systematic mutation set PMID:23151179
- VPS53 (Vps53p): null, systematic mutation set PMID:23151179
- VPS54 (Vps54p): null, systematic mutation set PMID:23151179
- VRP1 (Vrp1p): null, systematic mutation set PMID:23151179
- YCL007C: null, systematic mutation set PMID:23151179
- YDJ1 (type I HSP40 co-chaperone YDJ1): null, systematic mutation set PMID:23151179
- YGL007C-A (uncharacterized protein): null, systematic mutation set PMID:23151179
- YKL096C-B (uncharacterized protein): null, systematic mutation set PMID:23151179
- YLR184W: null, systematic mutation set PMID:23151179
- YML094C-A: null, systematic mutation set PMID:23151179
- YNG2 (histone acetyltransferase YNG2): null, systematic mutation set PMID:23151179
- YOR331C: null, systematic mutation set PMID:23151179
- YPR099C (uncharacterized protein): null, systematic mutation set PMID:23151179
- ZAP1 (Zap1p): null, systematic mutation set PMID:23151179

Parent terms: is a chemical compound accumulation: decreased
